Organism: Homo sapiens
Source: Harmonizome dataset PFOCR Pathway Figure Associations 2024
Set type: pathway
Association: protein-pathway associations extracted from figures in published literature
Measurement: association by literature curation

Genes (11):
IRAK1 IRAK2 IRAK4 IRF3 MYD88 TBK1 TIRAP TLR3 TLR4 TRAF3 TRAF6

Set: PMC2721684__F1
Signaling pathways triggered by TLR3, TLR4 and TLR1-TLR2 (Pathway Figure Optical Character Recognition, )
Study: PMC2721684
Link: https://pfocr.wikipathways.org/figures/PMC2721684__F1.html
